Organism: Xenopus tropicalis
Source: Alliance of Genome Resources disease annotations
Evidence codes: IEA electronic annotation

Associated genes (1):
- wdr19 (WD repeat domain 19): implicated via orthology, IEA based on WDR19 (Hsa)

Disease: spermatogenic failure 72
A spermatogenic failure characterized by multiple morphologic abnormalities of the sperm flagella, resulting in lack of sperm motility, that has material basis in homozygous mutation in the WDR19 gene on chromosome 4p14.
Identifier: DOID:0070571
Synonyms: SPGF72
Parent terms: is a autosomal recessive disease; is a spermatogenic failure
